Module: M13.24
Species: Homo sapiens
Database: BloodGen3 blood transcription modules
Module aggregate: A24
Method: co-expression across 16 blood transcriptome conditions

Genes (70):
ADRM1, ANAPC11, ASMTL, ATP5IF1, ATP5ME, ATP5MJ, CBX4, CES2, CHCHD5, CLPTM1L, COMMD4, COMMD9, COQ9, CUEDC2, CYB561D2, DDIT4, DDRGK1, DPM3, DUSP28, EIF4E2, EIF6, ERGIC3, FASTKD5, FBXL15, GNPDA1,
GPI, GRWD1, HNRNPUL2, INTS12, INTS4, KDELR1, LAMTOR2, LOC642031, LOC728006, MEA1, MFAP1, MRPS11, MVB12A, NDUFA7, PARL, PHF5A, PIGS, PIGT, PNKP, POLD4, PRKCSH, RANBP3, RNH1, RPP25L, RRAS,
RTL8C, RUNX1, SCAND1, SF3A1, SLC61A1, SPAG7, SRPRA, SSNA1, STN1, STUB1, SWI5, TFIP11, TRADD, TUBGCP2, UQCRC1, WRAP73, YME1L1, YRDC, ZCCHC17, ZFYVE21
